Organism: Drosophila melanogaster
Source: Gene Ontology annotations
Aspect: biological process
Evidence codes: IGI genetic interaction; IMP mutant phenotype

Genes annotated directly (28):
- Actbeta (Activin-beta): involved in, IGI with daw PMID:18171686
- aPKC (atypical protein kinase C): involved in, IMP PMID:18614576
- babo (baboon): involved in, IMP PMID:18171686
- bun (bunched): involved in, IMP PMID:19328837
- Cdc37 (Cell division cycle 37): involved in, IMP PMID:30245208
- Cka (Connector of kinase to AP-1): involved in, IMP PMID:31167138
- Dap160 (Dynamin associated protein 160): involved in, IMP PMID:18614576
- daw (dawdle): involved in, IGI with Actbeta PMID:18171686
- dpn (deadpan): involved in, IMP PMID:21262215; IMP (occurs in ventral nerve cord; occurs in brain; occurs in neuroblast (sensu Vertebrata)) PMID:22357926; IMP PMID:22884370; IGI with pros PMID:23056424; 2 more
- E(spl)m3-HLH (Enhancer of split m3, helix-loop-helix): involved in, IMP PMID:22357926
- E(spl)mbeta-HLH (Enhancer of split mbeta, helix-loop-helix): involved in, IMP PMID:22357926
- E(spl)mgamma-HLH (Enhancer of split mgamma, helix-loop-helix): involved in, IMP PMID:22357926; IMP PMID:22884370
- esg (escargot): involved in, IMP PMID:22049409
- Fmr1 (Fragile X messenger ribonucleoprotein 1): involved in, IMP PMID:22513101
- hh (hedgehog): involved in, IMP PMID:12645928
- Hsp83 (Heat shock protein 83): involved in, IMP PMID:30245208
- InR (Insulin-like receptor): involved in, IGI with Hsp83 PMID:30245208
- klu (klumpfuss): involved in, IMP PMID:22884370
- mir-124 (mir-124 stem loop): involved in, IMP PMID:22378639
- mir-ban (bantam): involved in, IMP PMID:28520736
- Mob4 (MOB kinase activator 4): involved in, IMP PMID:31167138
- N (Notch): involved in, IMP PMID:17182870; IMP PMID:22357926; IMP PMID:23056424; IMP PMID:28520736
- nerfin-1 (nervous fingers 1): involved in, IMP PMID:22049409
- pros (prospero): involved in, IGI with dpn PMID:23056424
- Rheb (Ras homolog enriched in brain): involved in, IGI with Hsp83 PMID:30245208; IMP PMID:31167138
- Smox (Smad on X): involved in, IMP PMID:18171686
- trol (terribly reduced optic lobes): involved in, IMP PMID:12645928
- zld (zelda): involved in, IMP PMID:29191977

GO term: positive regulation of neuroblast proliferation
Any process that activates or increases the rate of neuroblast proliferation.
Identifier: GO:0002052
Synonyms: up regulation of neuroblast proliferation; up-regulation of neuroblast proliferation; upregulation of neuroblast proliferation
Parent terms: is a positive regulation of neurogenesis; is a regulation of neuroblast proliferation; is a positive regulation of neural precursor cell proliferation
Regulates: positively regulates neuroblast proliferation
